Organism: Mus musculus
Source: Mouse Genome Informatics, Mammalian Phenotype annotations of single-gene genotypes

Genes whose perturbation gives this phenotype (2):
- T (brachyury, T-box transcription factor T): T<c>/T<c> PMID:2658196; T<c>/T<c> PMID:5906493
- Wnt3a (WNT family member 3A): Wnt3a<tm1Amc>/Wnt3a<tm1Amc> PMID:8299937

Phenotype: absent tail bud
missing the primordial region of the embryo that arises to form the tail of the adult
Identifier: MP:0012063
Parent terms: is a abnormal tail bud morphology
